Organism: Homo sapiens
Source: Harmonizome dataset Pathway Commons Protein-Protein Interactions
Set type: interacting protein
Association: protein-protein associations from low-throughput or high-throughput protein-protein interaction data
Measurement: association by data aggregation

Genes (690):
AARS1, ABCD1, ABCF1, ACACA, ACLY, ACOT13, ACOT8, ACTBL2, ACTG1, ACTG2, ACTN1, ACTN2, ACTN3, ACTN4, ACTR3, ADK, AFDN, AFG3L2, AGPAT5, AHCY, AHNAK, AIF1, AIMP1, AIMP2, AKR1C1,
ALAD, ALDH18A1, ALDH1B1, ALDH1L2, ALDH2, ALDOA, ALYREF, ANP32B, ANXA1, ANXA2, AP1B1, AP2A1, AP2A2, AP2B1, AP2M1, AP3B1, APEH, APOBEC3C, ARF6, ARHGAP4, ARHGEF1, ARHGEF2, ARHGEF7, ARL2, ARPC3,
ARPC4, ATAD1, ATAD3A, ATAD3C, ATG7, ATL3, ATP1A1, ATP1A2, ATP1A3, ATP1A4, ATP2A1, ATP2A2, ATP2A3, ATP2B1, ATP2B2, ATP2B3, ATP2B4, ATP4A, ATP5F1A, ATP5F1B, ATP5F1C, ATP6V1A, ATP6V1B2, ATP6V1H, ATXN10,
ATXN2, BABAM2, BAG2, BAG6, BMP2K, BROX, BUB3, BZW2, C1QBP, CACYBP, CAMK2D, CAND1, CANX, CAP1, CAPN2, CAPZA1, CAPZB, CARD9, CARS1, CAT, CBX3, CCT2, CCT3, CCT4, CCT5,
CCT6A, CCT7, CCT8, CDC37, CELF2, CFL1, CHI3L1, CKAP4, CKAP5, CLGN, CLIC2, CLIC5, CLNS1A, CLTB, CLTC, CNN2, CNN3, CNOT1, CNOT10, CNOT11, CNOT3, COLGALT1, COMT, COPA, COPB1,
COPB2, COPE, COPG1, COPG2, CORO1B, CORO1C, CORO7, CPNE1, CPSF6, CPSF7, CPT1A, CSDE1, CSE1L, CSNK2A1, CSNK2B, CSTF3, CTPS1, CTPS2, CUL4A, CUL4B, CYFIP1, CYFIP2, CYRIA, CYRIB, DAB2,
DARS1, DCTN2, DDB1, DDOST, DDX1, DDX18, DDX47, DDX6, DHCR24, DHCR7, DHX15, DHX30, DHX9, DIAPH1, DIMT1, DLD, DLST, DNAJA1, DNAJA2, DNAJB1, DNAJC9, DNM1, DNM1L, DNM2, DNM3,
DOCK8, DPYSL2, DYNC1I2, DYNC1LI2, ECPAS, EEF1B2, EEF1D, EEF1G, EEF2, EFTUD2, EIF2S3, EIF3B, EIF3D, EIF3F, EIF3H, EIF3K, EIF4A1, EIF4A2, EIF4G1, EIF4G3, EIF4H, EIF5, EIF5B, ELAVL1, ELMO2,
EMG1, ENO1, EPB41, EPN1, EPS15, ERGIC3, ERLIN1, ERLIN2, ESYT1, ESYT2, EXOC5, FAF2, FAR1, FARSB, FASN, FAU, FDFT1, FEN1, FERMT3, FKBP8, FLNA, FLNB, FLOT1, FLOT2, FN1,
FSCN1, FUS, G6PD, GALE, GALK1, GAR1, GARS1, GART, GCA, GDI2, GFPT1, GFPT2, GLRX3, GLUD1, GMPS, GNA12, GNA13, GNAI2, GNAI3, GNAL, GNAO1, GNAS, GNAT3, GRK2, GRK3,
GSTK1, GSTO1, GTPBP4, H1-5, H2AC1, H2AZ2, H2BC11, H2BC12L, HADHA, HADHB, HARS1, HAT1, HDAC1, HEATR3, HMGA1, HMGB1, HMGB2, HNRNPD, HNRNPDL, HNRNPF, HNRNPH1, HNRNPH2, HNRNPK, HNRNPM, HNRNPR,
HSP90AA1, HSP90AA2P, HSP90AA4P, HSP90AB1, HSP90AB2P, HSP90AB4P, HSP90B1, HSPA1B, HSPA5, HSPA9, HSPD1, HSPG2, IARS1, IDH1, IDH2, IDI1, IGF2BP3, IGF2R, IKBIP, IKBKB, IKBKG, ILF3, ILK, ILKAP, IMMT,
IMPDH2, IPO4, IPO5, IPO7, IPO8, IPO9, IQGAP1, ITGA4, ITGA5, ITGAV, ITGB1, ITGB2, KANK2, KARS1, KCTD12, KHSRP, KIDINS220, KIF5A, KIF5B, KIF5C, KLC1, KPNA2, KPNB1, KRT1, KRT10,
KRT18, KRT2, KRT31, KRT5, KTN1, LANCL1, LARS1, LASP1, LDHA, LDHB, LGALS1, LMAN2, LPCAT1, LPCAT2, LRBA, LRPPRC, LRRC59, LRRC8C, LSM12, M6PR, MACF1, MAP4, MAPK1, MAPRE1, MARS1,
MCM2, MCM3, MCM4, MCM6, MDH2, MDN1, MOGS, MPP1, MRPL13, MRPS23, MRPS28, MRPS34, MRPS6, MRTO4, MSH2, MSN, MTA2, MYH10, MYH9, MYL12B, MYL4, MYL6, MYO1E, MYO1F, NAA15,
NACA, NAPA, NAPG, NARS1, NAT10, NCAPG, NCBP1, NCKAP1L, NCSTN, NDUFA2, NDUFA5, NDUFA9, NDUFS1, NDUFS3, NDUFV2, NECAP2, NEK9, NHP2, NIBAN1, NOMO1, NONO, NOP58, NPM1, NRDC, NSF,
NUCLEOLIN, NUP155, NUP205, NUP210, OGDH, OGDHL, OLA1, OPLAH, OTULINL, PA2G4, PABPC1, PABPC3, PABPC4, PAFAH1B2, PAICS, PCBP1, PCBP2, PCNA, PDAP1, PDCD10, PDCD5, PDCD6IP, PDHA1, PDHB, PDIA6,
PDLIM5, PELP1, PFKL, PFKP, PGAM5, PGK1, PHB1, PHGDH, PI4KA, PICALM, PKM, PLAA, PLIN3, PLOD1, PLS1, PLS3, POLD1, POLR1C, POLR2C, PPA2, PPID, PPP1CA, PPP1CB, PPP1CC, PPP2CA,
PPP2CB, PPP2R1A, PPP2R2A, PPT1, PRDX3, PRDX6, PRKACA, PRKACB, PRKAG1, PRKCB, PRKCD, PRKDC, PRMT1, PRMT5, PRPF19, PRPF4, PRPS2, PRR4, PSMA2, PSMA5, PSMA6, PSMB1, PSMB2, PSMB3, PSMB5,
PSMC3, PSMC4, PSMC5, PSMC6, PSMD1, PSMD11, PSMD12, PSMD13, PSMD14, PSMD2, PSMD3, PSMD6, PSMD7, PSMG1, PSMG2, PTGES3, PTK2B, PUF60, QARS, QKI, RAB10, RAB11B, RAB35, RAB5C, RAB7A,
RAC1, RAD23B, RAE1, RALY, RAP1B, RAP2B, RARS1, RBBP4, RBM12, RCC1, RCC2, RNH1, RNPEP, RPA1, RPA2, RPL10A, RPL12, RPL13A, RPL14, RPL15, RPL21, RPL23A, RPL24, RPL27A, RPL28,
RPL29, RPL31, RPL35, RPL36, RPL4, RPL5, RPL6, RPL7, RPL8, RPLP0, RPLP2, RPN1, RPS10, RPS15, RPS16, RPS23, RPS24, RPS25, RPS26, RPS6KA1, RPS6KA2, RPS6KA3, RPS7, RRM1, RSU1,
RTCB, RTRAF, RUVBL2, SAR1A, SART3, SCAMP3, SCCPDH, SCFD2, SCRIB, SCYL1, SDHA, SEC22B, SEC23B, SEC24C, SEC61B, SEC63, SEPTIN2, SEPTIN9, SERPINB8, SERPINH1, SET, SF1, SF3A1, SF3A3, SF3B1,
SFXN3, SH3BP1, SIPA1, SIRT7, SLC1A5, SLC25A1, SLC25A12, SLC25A13, SLC25A24, SLC3A2, SLC7A5, SMAP2, SMARCB1, SMCHD1, SNAP23, SND1, SNRNP70, SNRPA, SNRPB, SNRPD3, SNRPE, SNU13, SPTBN1, SQOR, SRI,
SRP14, SRPRA, SRSF1, SRSF3, SRSF9, SSB, SSBP1, ST13, STAT3, STIP1, STOM, STON2, STX4, STXBP2, STXBP3, SUB1, SUN2, SUPT5H, SURF4, SYNCRIP, TARS1, TECR, TFAM, TFRC, TGM2,
TIMM50, TK1, TKT, TLN1, TMPO, TNPO1, TNPO2, TPM3, TPP1, TPR, TRAP1, TRIM28, TRIP13, TTC9C, TTLL12, TUBAL3, TUBB1, TUBB3, TUBB4A, TUBB4B, TUBB6, TUBB8, TUFM, U2AF1, UBA1,
UBA7, UBC, UBE2L3, UBE2M, UBE2N, UBE3C, UQCRC2, USP15, USP39, VAPA, VARS1, VASP, VCL, VCP, VDAC2, VPS26A, VPS28, VPS35, WASHC5, WDR77, XPO1, XPO4, XPO7, XPOT, XRCC4,
XRCC5, XRCC6, YBX1, YES1, YTHDF2, YWHAB, YWHAE, YWHAG, YWHAH, YWHAQ, YWHAZ, ZMPSTE24, ZW10, ZWILCH, ZYX

Set: LCP1
lymphocyte cytosolic protein 1 (L-plastin). Plastins are a family of actin-binding proteins that are conserved throughout eukaryote evolution and expressed in most tissues of higher eukaryotes. In humans, two ubiquitous plastin isoforms (L and T) have been identified. Plastin 1 (otherwise known as Fimbrin) is a third distinct plastin isoform which is specifically expressed at high levels in the small intestine. The L isoform is expressed only in hemopoietic cell lineages, while the T isoform has been found in all other normal cells of solid tissues that have replicative potential (fibroblasts, endothelial cells, epithelial cells, melanocytes, etc.). However, L-plastin has been found in many types of malignant human cells of non-hemopoietic origin suggesting that its expression is induced accompanying tumorigenesis in solid tissues. [provided by RefSeq, Jul 2008] (NCBI Entrez Gene Database, 3936)
Link: http://www.ncbi.nlm.nih.gov/gene/3936
